microRNA set: modulation of inhibitory postsynaptic potential (GO:0098828)
Species: Mus musculus
Database: miEAA, GO Annotations indirect mature

microRNAs (7):
- mmu-miR-140-5p
- mmu-miR-155-5p
- mmu-miR-223-3p
- mmu-miR-3067-5p
- mmu-miR-34b-5p
- mmu-miR-362-5p
- mmu-miR-876-3p
